circulatory system development
Mus musculus, Gene Ontology annotations

The process whose specific outcome is the progression of the circulatory system over time, from its formation to the mature structure. The circulatory system is the organ system that passes nutrients (such as amino acids and electrolytes), gases, hormones, blood cells, etc. to and from cells in the body to help fight diseases and help stabilize body temperature and pH to maintain homeostasis.

Identifier: GO:0072359
Parent terms: is a system development; is a animal gross anatomical part developmental process
Child terms with annotated genes: vasculature development (585); heart development (663)
Aspect: biological process
Further genes annotated only to more specific terms: 993
Evidence codes: IBA biological aspect of ancestor; IEA electronic annotation; IGI genetic interaction; IMP mutant phenotype; ISS sequence or structural similarity

Genes annotated directly (23):
- Kcnj1 (potassium inwardly-rectifying channel, subfamily J, member 1): acts upstream of or within, IMP PMID:12122007
- Sec24b (SEC24 homolog B, COPII coat complex component): acts upstream of or within, IMP PMID:20215345
- Nxn (nucleoredoxin): involved in, IMP PMID:20970343
- Kcnj8 (potassium inwardly-rectifying channel, subfamily J, member 8): acts upstream of or within, IMP PMID:30089727
- Crb2 (crumbs family member 2): involved in, IMP (happens during gastrulation) PMID:22072575
- Glmn (glomulin, FKBP associated protein): acts upstream of or within, IMP (results in development of cardiovascular system) PMID:22405651
- Speg (SPEG complex locus): acts upstream of or within, IMP PMID:19118250
- Hey2 (hairy/enhancer-of-split related with YRPW motif 2): involved in, IBA
- Abcc9 (ATP-binding cassette, sub-family C member 9): acts upstream of or within, IMP PMID:30089727
- Apoe (apolipoprotein E): acts upstream of or within, IMP (results in development of aorta) PMID:19816508
- Ndufs6 (NADH:ubiquinone oxidoreductase core subunit S6): acts upstream of or within, IMP PMID:22474353
- Hey1 (hairy/enhancer-of-split related with YRPW motif 1): involved in, IBA
- Slitrk5 (SLIT and NTRK-like family, member 5): acts upstream of or within, IMP PMID:20418887
- Abl2 (ABL proto-oncogene 2, non-receptor tyrosine kinase): acts upstream of or within, IGI with Abl1 PMID:9883720 | involved in, IEA
- Kdm6a (lysine (K)-specific demethylase 6A): acts upstream of or within, IMP PMID:23028370
- Slc2a10 (solute carrier family 2 (facilitated glucose transporter), member 10): involved in, IBA; IEA
- Sp2 (Sp2 transcription factor): acts upstream of or within, IMP PMID:20221402
- Poglut1 (protein O-glucosyltransferase 1): acts upstream of or within, IMP (results in development of cardiovascular system) PMID:21490058
- Wdpcp (WD repeat containing planar cell polarity effector): acts upstream of or within, IMP PMID:24302887
- Ubiad1 (UbiA prenyltransferase domain containing 1): involved in, ISS
- Slc2a12 (solute carrier family 2 (facilitated glucose transporter), member 12): involved in, IBA
- Arid2 (AT-rich interaction domain 2): acts upstream of or within, IMP PMID:25299188
- Abl1 (Abl proto-oncogene 1, non-receptor tyrosine kinase): acts upstream of or within, IGI with Abl2 PMID:9883720 | involved in, IEA

Genes annotated directly: involved in, IEA (5):
- Hspg2 (perlecan (heparan sulfate proteoglycan 2))
- Fbn1 (fibrillin 1)
- Epas1 (endothelial PAS domain protein 1)
- Hif1a (hypoxia inducible factor 1, alpha subunit)
- Lama1 (laminin, alpha 1)
